Organism: Homo sapiens
Source: Harmonizome dataset CCLE Cell Line Gene Mutation Profiles
Set type: cell line
Association: gene-cell line associations by mutation of gene in cell line
Measurement: gene mutation by hybrid capture sequencing

Genes (93):
- ADAM28 (ADAM metallopeptidase domain 28)
- DNAH8 (dynein axonemal heavy chain 8)
- TIMP3 (TIMP metallopeptidase inhibitor 3)
- GUCY2C (guanylate cyclase 2C)
- MYO18B (myosin XVIIIB)
- ARID1A (AT-rich interaction domain 1A)
- TPO (thyroid peroxidase)
- POU5F1B (POU class 5 homeobox 1B)
- BTG1 (BTG anti-proliferation factor 1)
- ROBO2 (roundabout guidance receptor 2)
- FLI1 (Fli-1 proto-oncogene, ETS transcription factor)
- ADCK1 (aarF domain containing kinase 1)
- NPRL2 (NPR2 like, GATOR1 complex subunit)
- PRKDC (protein kinase, DNA-activated, catalytic subunit)
- NYNRIN (NYN domain and retroviral integrase containing)
- NLRP3 (NLR family pyrin domain containing 3)
- VEGFC (vascular endothelial growth factor C)
- PTPRC (protein tyrosine phosphatase receptor type C)
- CREBBP (CREB binding lysine acetyltransferase)
- MDM4 (MDM4 regulator of p53)
- SHH (sonic hedgehog signaling molecule)
- MAML2 (mastermind like transcriptional coactivator 2)
- RPS6KL1 (ribosomal protein S6 kinase like 1)
- HERC2 (HECT and RLD domain containing E3 ubiquitin protein ligase 2)
- TP63 (tumor protein p63)
- ITGB8 (integrin subunit beta 8)
- ATP8B1 (ATPase phospholipid transporting 8B1)
- PRKCD (protein kinase C delta)
- CHRNA5 (cholinergic receptor nicotinic alpha 5 subunit)
- AURKC (aurora kinase C)
- MAPK14 (mitogen-activated protein kinase 14)
- IL21R (interleukin 21 receptor)
- TTN (titin)
- ACVR1B (activin A receptor type 1B)
- CREB3L2 (cAMP responsive element binding protein 3 like 2)
- MAP3K14 (mitogen-activated protein kinase kinase kinase 14)
- EGF (epidermal growth factor)
- AKAP12 (A-kinase anchoring protein 12)
- STK31 (serine/threonine kinase 31)
- KAT6B (lysine acetyltransferase 6B)
- PIK3CA (phosphatidylinositol-4,5-bisphosphate 3-kinase catalytic subunit alpha)
- MYO3B (myosin IIIB)
- NFIA (nuclear factor I A)
- C1QTNF12 (C1q and TNF related 12)
- EP300 (EP300 lysine acetyltransferase)
- ZNF608 (zinc finger protein 608)
- CLTCL1 (clathrin heavy chain like 1)
- NPR1 (natriuretic peptide receptor 1)
- BCR (BCR activator of RhoGEF and GTPase)
- PRKG1 (protein kinase cGMP-dependent 1)
- RASGRF1 (Ras protein specific guanine nucleotide releasing factor 1)
- SOX2 (SRY-box transcription factor 2)
- FGFR3 (fibroblast growth factor receptor 3)
- TRIM36 (tripartite motif containing 36)
- TACC3 (transforming acidic coiled-coil containing protein 3)
- TEC (tec protein tyrosine kinase)
- JUND (JunD proto-oncogene, AP-1 transcription factor subunit)
- NR4A3 (nuclear receptor subfamily 4 group A member 3)
- DRD2 (dopamine receptor D2)
- NIN (ninein)
- TLK1 (tousled like kinase 1)
- MYLK (myosin light chain kinase)
- ILK (integrin linked kinase)
- PIK3R4 (phosphoinositide-3-kinase regulatory subunit 4)
- CUBN (cubilin)
- PAX3 (paired box 3)
- CARD10 (caspase recruitment domain family member 10)
- ITK (IL2 inducible T cell kinase)
- NCAM1 (neural cell adhesion molecule 1)
- VPS13B (vacuolar protein sorting 13 homolog B)
- ITPR2 (inositol 1,4,5-trisphosphate receptor type 2)
- FN1 (fibronectin 1)
- STKLD1 (serine/threonine kinase like domain containing 1)
- ALPK2 (alpha kinase 2)
- NR1H2 (nuclear receptor subfamily 1 group H member 2)
- BUB1 (BUB1 mitotic checkpoint serine/threonine kinase)
- TRPS1 (transcriptional repressor GATA binding 1)
- STK25 (serine/threonine kinase 25)
- ETV1 (ETS variant transcription factor 1)
- HNF1A (HNF1 homeobox A)
- ALPK1 (alpha kinase 1)
- PDE4DIP (phosphodiesterase 4D interacting protein)
- KTN1 (kinectin 1)
- EDN1 (endothelin 1)
- MAML3 (mastermind like transcriptional coactivator 3)
- DYRK1A (dual specificity tyrosine phosphorylation regulated kinase 1A)
- BRSK2 (BR serine/threonine kinase 2)
- STK38L (serine/threonine kinase 38 like)
- GRIA3 (glutamate ionotropic receptor AMPA type subunit 3)
- EPHA6 (EPH receptor A6)
- AAK1 (AP2 associated kinase 1)
- NEK3 (NIMA related kinase 3)
- NEXMIF (neurite extension and migration factor)

Gene set: YH13
